Compound: PD181250
Species: Homo sapiens
Database: Probes & Drugs

Targets (7):
- CA9 (carbonic anhydrase 9): biochemical pActivity 6.62
- CA12 (carbonic anhydrase 12): biochemical pActivity 6.9
- CA2 (carbonic anhydrase 2): biochemical pActivity 6.53
- CA4 (carbonic anhydrase 4): biochemical pActivity 5.38
- CA14 (carbonic anhydrase 14): biochemical pActivity 5.32
- 1272966: biochemical pActivity 6.05
- CA1 (carbonic anhydrase 1): biochemical pActivity 4.55
